Organism: Candida albicans SC5314
Source: Gene Ontology annotations
Aspect: biological process
Evidence codes: IEA electronic annotation

Genes annotated directly (2):
- CAALFM_C405340WA (anaphase promoting complex subunit): acts upstream of or within, IEA
- CDC23 (anaphase promoting complex subunit): acts upstream of or within, IEA

GO term: mitotic sister chromatid separation
The process in which sister chromatids are physically detached from each other during mitosis.
Identifier: GO:0051306
Synonyms: mitotic sister chromatid resolution; sister chromatid separation during mitosis
Parent terms: is a chromosome separation; is a mitotic cell cycle process; part of mitotic sister chromatid segregation
